Gene set: HP_RADIAL_DEVIATION_OF_THE_HAND
Species: Homo sapiens
Database: MSigDB 2026.2.Hs, Human Phenotype Ontology
Description: Radial deviation of the hand. An abnormal position of the hand in which the wrist is bent toward the radius (i.e., toward the thumb). [https://orcid.org/0000-0002-0736-9199]
Exact source: HP:0009486

Members (10):
- RECQL4 (RecQ like helicase 4)
- ZC4H2 (zinc finger C4H2-type containing)
- RBM8A (RNA binding motif protein 8A)
- BGN (biglycan)
- COL9A1 (collagen type IX alpha 1 chain)
- COL9A3 (collagen type IX alpha 3 chain)
- SALL4 (spalt like transcription factor 4)
- COL9A2 (collagen type IX alpha 2 chain)
- EIF4A3 (eukaryotic translation initiation factor 4A3)
- TBX5 (T-box transcription factor 5)
